syndromic microphthalmia 3
Rattus norvegicus, Alliance of Genome Resources disease annotations

A syndromic microphthalmia characterized by clinical anophthalmia or microphthalmia, with various extraocular symptoms that has material basis in heterozygous mutation in the SOX2 gene on chromosome 3q26.33.

Identifier: DOID:0111801
Synonyms: AEG syndrome; anophthalmia/microphthalmia-esophageal atresia syndrome; anophthalmia, cinical, with associated anomalies; anophthalmia clinical with associated anomalies; anophthalmia-esophageal-genital syndrome; anophthalmia microphthalmia esophageal atresia
Parent terms: is a autosomal dominant disease; is a syndromic microphthalmia; is a esophageal atresia; is a Nervous System Malformations
Evidence codes: IEA electronic annotation

Associated genes (1):
- Sox2 (SRY-box transcription factor 2): implicated via orthology, IEA based on SOX2 (Hsa)
